microRNA set: Prp19 complex (GO:0000974)
Species: Rattus norvegicus
Database: miEAA, GO Annotations indirect mature

microRNAs (1):
- rno-miR-17-5p
